Organism: Drosophila melanogaster
Source: Gene Ontology annotations
Aspect: biological process
Evidence codes: IEA electronic annotation; IMP mutant phenotype

Genes annotated directly (1):
- DhpD (Dihydropterin deaminase): involved in, IMP PMID:19567870; IEA

GO term: guanine metabolic process
The chemical reactions and pathways involving guanine, 2-amino-6-hydroxypurine, a purine that is one of the five main bases found in nucleic acids and a component of a number of phosphorylated guanosine derivatives whose metabolic or regulatory functions are important.
Identifier: GO:0046098
Synonyms: guanine metabolism
Parent terms: is a purine nucleobase metabolic process
Child terms with annotated genes: guanine catabolic process (1)
